Organism: Homo sapiens
Source: Enrichr library Rummagene signatures
Set type: gene sets mined from supplementary tables of open-access papers
Resource: https://rummagene.com/

Labelled up (442):
ABCB6, ABHD4, ACKR3, ACTR2, ADA, ADAM12, ADAM17, ADGRL2, ADI1, ADM2, AFTPH, AGFG1, AGPAT5, ALDH1L2, AMMECR1, AMPD3, ANKRD1, ANKRD46, APEX1, APH1B, APOL6, ARL15, ARL5B, ARMC9, ARRDC3,
ARRDC4, ASNS, ASNSD1, ATF3, ATF5, ATP11A, ATP6V1D, ATP6V1G2, AVL9, BAG2, BEND6, BEX4, BGN, BIVM, BNIP3L, BRMS1L, BRWD3, BTBD19, CAAP1, CALD1, CANT1, CANX, CAPZA1, CASD1, CAV2,
CCDC117, CCL2, CCN4, CCN5, CCNL1, CDC37L1, CDK19, CDK5RAP3, CDKN1A, CDKN2AIP, CEBPG, CEMIP, CEND1, CFL2, CHAC1, CHD2, CHIC1, CHMP1B, CIPC, CITED2, CLDN11, CLIP4, CLK1, CLTA, CNOT6,
COL12A1, COL15A1, COL8A1, CPA4, CS, CSDC2, CSF1, CSTA, CTH, CUL5, CXCL1, CXCL16, CXCL2, CXCL3, CYTL1, DAB1, DCLK2, DCUN1D1, DDIT4, DICER1, DNAJB4, DNAJB9, DTX3L, DUSP1, EEF1AKMT3,
EEF1G, EFEMP1, EGR1, EID3, EIF2AK2, EIF3J, EIF4EBP1, ELL2, ELN, ENOX1, ENTPD7, EPSTI1, ETNK1, EVI2A, EVI2B, FAM156A, FAM156B, FAM234B, FAS, FGF2, FGF7, FHIP2A, FILIP1L, FOS, FOSB,
FOXD1, FRMD5, FRS2, FST, FTH1, FUCA1, G6PD, GABRE, GALC, GARIN1A, GASK1B, GCLM, GDE1, GDF15, GDF5, GFRA1, GLI2, GLS, GOLM2, GPAT3, GPCPD1, GPR135, GPSM3, GPX3, GXYLT2,
HERC6, HIPK3, HMGA2, HRH1, HSPA2, HSPB3, ICAM1, IER3, IFI44L, IFIH1, IFIT1, IFIT1B, IFIT2, IFIT3, IFITM1, IFITM3, IFNGR1, IGF2BP2, IL10RB, IL6, IL6ST, INSIG2, IPMK, IRAK4, IRF1,
ISG15, ITGA11, ITGAV, ITPRIP, JPT2, JUNB, JUND, KCNJ8, KDM7A, KIAA0408, KIT, KITLG, KLF9, KLHL26, KLHL28, KRTAP1-1, KRTAP1-3, KRTAP1-4, KRTAP1-5, L3HYPDH, LACC1, LARP4, LCLAT1, LDHA, LEPROTL1,
LIFR, LOXL2, LRP12, LSM7, LURAP1L, LYPLA1, LYSMD2, LYSMD3, MAP1LC3B, MAP1LC3B2, MAP9, MAPK1IP1L, MAPRE2, MBNL2, MBTD1, MCL1, MDM2, MED21, MED29, MEDAG, MEST, MFAP2, MGARP, MICU3, MIEF1,
MIER3, MIS12, MKX, MOB4, MOCOS, MRAS, MRPL3, MRPS35, MSANTD3-TMEFF1, MSC, MTHFD2, MX1, MX2, MXD1, NAA60, NAMPT, NAP1L5, NAPG, NATD1, NCOA7, NEK10, NEK7, NFKBIA, NFKBIZ, NINJ1,
NOL4L, NOP53, NQO1, NR4A1, NR4A2, NR4A3, NREP, NUP50, NUPR1, OAS2, OCIAD1, ORMDL3, PALM2AKAP2, PAPPA, PARP12, PARP14, PCDHB2, PDCD4, PEDS1, PEDS1-UBE2V1, PER1, PEX10, PEX11B, PEX19, PFDN4,
PGM3, PHGDH, PHLDA3, PID1, PIK3IP1, PIP4K2C, PLK3, PLOD2, PLPP5, PLSCR4, PNRC1, POLR3G, POU2F2, PPAN, PPAN-P2RY11, PPFIBP1, PPM1D, PPP1R15B, PPP2R1B, PRDX1, PROSER1, PSAT1, PTBP2, PTBP3, PTEN,
PTGFR, PTP4A1, PTPN12, PTX3, PVR, PWP2, PXK, PYROXD1, RAB11FIP2, RAB28, RAB31, RAB39B, RAB43, RAB8B, RAD50, RAD54L2, RBM39, RC3H2, REV3L, RGS2, RIGI, RNF13, RNF38, RNF41, RO60,
RRAD, RRAS2, RRM2B, RUNX2, SAMD12, SAMTOR, SCAMP5, SCG5, SELENOT, SEMA3D, SERF1A, SERF1B, SERPINE2, SERPINF1, SESN1, SESN2, SESN3, SGK1, SIK1, SIKE1, SKIL, SLC15A3, SLC16A1, SLC16A7, SLC18B1,
SLC2A14, SLC2A3, SLC35D2, SLC35F5, SLC38A1, SLC48A1, SLC4A7, SLC6A6, SLC6A9, SLC7A11, SLC7A14, SLC7A5, SLC7A6, SMAD2, SMG8, SMIM13, SMPDL3A, SMYD3, SNU13, SNX12, SOCS5, SPARC, SQSTM1, SREK1, SSR1,
STAT1, STBD1, STC2, STMN2, STRADB, SWAP70, TANK, TCIM, TCP11L2, TET1, TIMP2, TMED2, TMED5, TMEFF1, TMEM170A, TMEM245, TMEM64, TMOD2, TNFRSF11B, TNFSF4, TNRC6A, TNRC6B, TOMM6, TOX4, TP53INP1,
TRAM1, TRIB3, TRIM34, TSEN34, TUBE1, TUSC2, TXNIP, TXNRD1, UBC, UBE2V2, UBE2Z, UGCG, UHMK1, ULBP1, ULBP2, ULBP3, UPRT, VAPA, VEGFA, VLDLR, VMA12, VPS54, WARS1, WDFY1, XAF1,
XBP1, XPOT, YARS1, YBX3, YOD1, YPEL3, ZBTB21, ZC3H12A, ZDBF2, ZFAND5, ZMAT3, ZNF281, ZNF286A, ZNF286B, ZNF473, ZNF48, ZNF800

Gene set: PMC9010035-Table2.XLSX-up Sample 4 Vs Sample 0-Unnamed 1
Study: PMC9010035
